# PMC5836952-PROS-78-128-s002.xlsx-up Botox MPG Terms With Genes-Gene Symbol

Organism: Homo sapiens
Source: Enrichr library Rummagene signatures
Set type: gene sets mined from supplementary tables of open-access papers
Resource: https://rummagene.com/

Labelled up (364):
ACOX1, GPCPD1, IQCN, SLC6A7, TMEM14A, QKI, MOXD1, PLCB1, APOM, FKBP14, FNDC3B, HCRTR2, CCDC88A, AMFR, MCM8, ACTBL2, TRIB2, KRTAP6-2, DNMT3B, ALG10B, GYPA, CEACAM5, TFRC, STT3B, ARL5A,
HIBADH, ADIPOR2, EIF4EBP2, RPS21, IZUMO4, QSOX2, PCSK6, ONECUT2, NPR3, IGF2BP1, TFDP2, KRAS, HPGD, HCRT, SNX22, TNF, ROR2, RASAL1, KRTAP8-1, IRX2, SPCS3, KRTAP6-1, C1QTNF1, SERINC3, DENND4C,
CNTNAP4, MMP25, RNF11, KRT8, DHRS7B, ARFGAP3, TNFSF4, DOCK8, LTB4R2, STAT3, MON2, LMO7, GADD45G, EIF3J, GLIPR1L2, PCF11, DUOXA2, PLAU, ATF6B, SEC23A, OR3A1, PPP3CA, DPYD, ALCAM, MRM3,
PTP4A1, VWCE, HNRNPCL1, FOXO3, PSG9, NUS1, H2AC8, KIF13B, ZNF239, OTUD4, RRN3P2, CCL26, HELZ2, GPAT4, NUTM1, STARD4, PGLYRP1, DR1, LMO2, UXS1, TMEM191C, PAFAH1B2, TOX, LBH, FAM171A1,
LAMA1, LHX1, ACSL4, ZNF770, NUBPL, HDAC4, HNRNPC, SDHD, ANLN, OSGIN2, SIGLEC6, TANC1, KCNS2, KRTAP6-3, GMFB, MAU2, SLC4A7, PAX7, KLF11, HMBS, KITLG, IGFLR1, OXTR, EPB41L4B, ELL,
RRN3, MYBPC3, SUCLA2, LAMA5, KRT32, HNRNPCL2, IL1R1, UHMK1, BCR, SAMSN1, PRKAR1A, STC1, CEACAM7, ARHGDIB, CYP26B1, ADH5, BAZ1A, DYNC2LI1, LFNG, PLEKHG3, LCK, CENPQ, WIF1, RFFL, MAN1A1,
MACC1, LNPEP, OTX1, SLC22A13, NLRC5, TCF12, SEC14L2, MOSPD2, PDE7A, UBE2Q2, NUP160, HBS1L, RWDD3, TMX1, A2M, NECAP2, SPOCD1, CHMP1B, KRT71, TEAD3, SLC12A7, PCIF1, SRC, PHF3, GLS,
ARMCX1, TAAR8, PCNX3, SLC11A2, EZR, RIMS4, TMEM191B, COX7B, GYPE, STK4, JPH2, CD33, NAV3, SLC12A9, HNRNPCL4, PIM3, LGALS1, WDFY1, APOE, HEYL, FRAS1, PJA1, WDHD1, SDCBP2, IRF4,
PSG7, GPR65, ZC3H12C, LAT, ALG10, PSG8, TBL1XR1, FOXN3, NAIP, RAB11FIP4, PSG1, CMTR2, CXCR4, DHRS11, SPIN4, CCL2, NIPAL3, ATP7A, BANP, A1BG, EFNA1, ACOT2, PBX1, MYADM, ST8SIA1,
PRDM13, PDZD8, CHRM5, LUZP1, CCDC8, KRT79, NCS1, AGAP3, CPS1, MASP2, PCGF5, ITGB1, GLTP, FLVCR1, MAP2K3, SPP1, GPC1, MED13L, ADAM7, RFTN2, KCTD15, SERPINB9, CPLX2, PSG3, TBCD,
DCP2, NREP, NMD3, TSPAN1, HTR3A, EEA1, FGR, STK32C, APOC4, PTDSS1, DISP1, RIPOR1, NHERF2, TFAM, MYB, KCNK5, SPARC, RPS6, CEACAM1, CCL25, GYPB, COL26A1, AMT, CLEC4C, ZNF444,
GGH, ACOT1, HCN3, ATP13A3, TAGLN2, DGKZ, OR3A3, POLK, COL1A2, PSMD10, CERS4, UBE2Z, MCF2L, ZNF618, POLL, PLCG2, CD109, ITM2A, ZFTRAF1, HIF1A, FRMD6, RAE1, RCOR1, PCED1A, CYB5R4,
SV2A, CEACAM6, GBE1, ZFPM2, HOXC13, IFT80, PSG6, CFAP263, ERC1, MAGT1, OR4C3, ATP10D, MPP2, ETS2, HSD17B1, STAT1, THAP12, CORO1C, BAG3, OSBP2, ADGRG5, SLC7A2, NUFIP2, TSPAN33, H2AC4,
SLC35H1, DOCK4, RB1, MKNK2, PSG4, RHOF, CAV1, BCL2L11, STOML1, TCTN2, CTNNBIP1, PACSIN1, HEPH, ADAMTS18, STXBP3, PIP4P1, THBS2, TH, NFIL3, SLC4A9, TRUB1, GPR156, LCOR, MYBL1, TAAR2,
GSTM5, PACC1, ETFBKMT, ZFP64, SLC35F5, FOXK1, ZSWIM8, RND2, PTX3, NDUFAF3, PMP22, EPHA8, CDK9, GSTM1

Study: PMC5836952
